GO term: DNA damage sensor activity
Species: Rattus norvegicus
Database: Gene Ontology annotations
Description: A molecule that recognises toxic DNA structures, for example, double-strand breaks or collapsed replication forks, and initiates a signaling response.
Identifier: GO:0140612
Synonyms: DNA damage sensing activity
Parent terms: is a molecular sensor activity
Child terms with annotated genes: ATP-dependent DNA damage sensor activity (17)
Aspect: molecular function
Evidence codes: IBA biological aspect of ancestor; IEA electronic annotation; ISO sequence orthology

Genes annotated directly (4):
- Rad23b (RAD23 nucleotide excision repair protein B): enables, IEA; ISO
- Sirt6 (sirtuin 6): enables, ISO
- Xpc (XPC complex subunit, DNA damage recognition and repair factor): enables, IBA; IEA; ISO
- Aunip (aurora kinase A and ninein interacting protein): enables, IBA; ISO

Further genes annotated to more specific terms (17):
- Dmc1 (DNA meiotic recombinase 1)
- Ercc6 (ERCC excision repair 6, chromatin remodeling factor)
- Mlh1 (mutL homolog 1)
- Mlh3 (mutL homolog 3)
- Msh2 (mutS homolog 2)
- Msh3 (mutS homolog 3)
- Msh4 (mutS homolog 4)
- Msh5 (mutS homolog 5)
- Msh6 (mutS homolog 6)
- Pms1 (PMS1 homolog 1, mismatch repair system component)
- Pms2 (PMS1 homolog 2, mismatch repair system component)
- Rad51 (RAD51 recombinase)
- Rad51b (RAD51 paralog B)
- Rad51c (RAD51 paralog C)
- Rad51d (RAD51 paralog D)
- Xrcc2 (X-ray repair cross complementing 2)
- Xrcc3 (X-ray repair cross complementing 3)
